Set: NCI-H510A
Species: Homo sapiens
Database: Harmonizome dataset Klijn et al., Nat. Biotechnol., 2015 Cell Line Gene Mutation Profiles
Description: disease: carcinoma; small cell lung cancer (unknown primary) (Cell Line Ontology, CLO_0008092)
Set type: cell line
Association: gene-cell line associations by mutation of gene in cell line
Measurement: single nucleotide polymorphism by microarray

Genes (403):
A4GALT, ABCA5, ABHD4, ABRACL, ACACA, ADAM23, ADGRB3, ADGRL2, ADGRV1, ADRA2C, AEN, AGPAT1, AGRN, ALG2, AMER1, AMOT, AMPD3, ANKHD1, ANKHD1-EIF4EBP3, ANKMY1, ANKRD12, ANKRD13B, ANKRD17, ANLN, AP5Z1,
APC, APLF, APP, ARFGEF1, ARHGAP21, ARHGEF25, ARHGEF26, ARID1B, ARMC6, ARMCX5-GPRASP2, ARRDC1, ASTN1, ASTN2, ASXL3, ATAD5, ATF6B, ATP11B, ATP2B1, ATP5F1B, ATPSCKMT, AUNIP, B3GALT6, BARD1, BAZ2B, BBS9,
BBX, BCORL1, BLTP1, BNIP1, BOD1L1, C11orf68, C2orf42, CACNA1B, CACNA2D1, CAD, CALB2, CAV2, CBR1, CCDC136, CCDC138, CCDC39, CCDC57, CCNY, CCZ1B, CDCA7, CDH23, CDH7, CENPB, CENPF, CEP152,
CEP164, CEP44, CGGBP1, CHPF, CHRM3, CHST1, CHST5, CLCN3, CLINT1, CLSTN2, CMIP, CNFN, CNTN1, CNTNAP5, COG6, COL12A1, COL22A1, COL4A1, COPB1, CORO2B, COX14, CPS1, CRYBG1, CTNNA2, CYB5R5,
CYP39A1, DACT2, DCLRE1A, DDX39B, DDX50, DENND4B, DISP1, DLG4, DMWD, DMXL1, DNAH14, DOT1L, DPY19L3, DROSHA, EHHADH, EIF2AK4, ELAPOR1, ELAPOR2, ENPEP, EPB41L3, EPHX3, EVC2, EXOC2, EXPH5, FANCI,
FARSB, FAT1, FAT3, FBH1, FBXL7, FBXO34, FGF12, FHAD1, FHIP1A, FMN2, FOXA2, FOXN2, FOXP2, FRAS1, G3BP2, GABRG3, GALNT3, GATD3, GBX2, GIN1, GLB1L, GLCE, GLRX3, GNA13, GPM6A,
GPR39, GPR75, GPRASP2, GRIK3, GRIN3A, GRM8, GSDMB, GULP1, HABP2, HABP4, HAUS7, HBE1, HELQ, HERC1, HS3ST2, HYI, IDH3B, IFT54, IFT57, IGFBP6, ING3, INO80C, INPP4A, INPP4B, IPO11,
ITGA2, KANK1, KAT6A, KBTBD3, KCNB1, KCNH6, KCNK10, KCNMA1, KCNQ3, KCTD8, KDM6B, KIF13B, KIF19, KIRREL3, KLHL11, KLHL22, KLHL28, KLHL32, KLK14, KMT2D, LACTB, LAMA1, LAS1L, LINGO2, LMTK2,
LRFN5, LTK, LTN1, MAN1A1, MAP2, MAP9, MAPK15, MAPKAPK5, MATR3, MCTP1, MED25, METTL13, MEX3B, MGAT4C, MIMS1, MINAR1, MLH1, MMACHC, MON2, MRPL15, MRPL21, MRTFA, MSH6, MTCL2, MTMR6,
MYO18A, NARF, NBEA, NCOR2, NEMF, NF1, NKD2, NOL11, NOP53, NOVA1, NR2F1, NRXN1, NSRP1, NTNG1, NUP133, NUP98, OBI1, OLFM3, PAK1, PANX1, PARD3B, PCDH10, PCDH7, PCLO, PCNX2,
PDCD4, PGLS, PHF3, PIDD1, PIEZO1, PIK3C3, PIK3R4, PLCL2, PLEKHG4B, PLPPR1, PLS3, PLXND1, PML, PPP1R15B, PRDM11, PRKD3, PRKDC, PROS1, PRPH, PRR22, PRRT3, PTPRS, QKI, QSOX2, RAB3IP,
RAB8A, RALYL, RAPGEF4, RAPGEF6, RB1CC1, RBM25, RCC2, RCN2, RELN, RERE, RIPK1, RNF10, RNF213, RTBDN, RTL5, RTN2, SALL3, SATB2, SAXO6, SCAF1, SCNN1A, SCUBE1, SEMA4F, SENP1, SERPINE2,
SETBP1, SETDB1, SETX, SEZ6, SFRP1, SGO2, SHANK2, SIPA1L2, SKIDA1, SLC39A11, SLC66A1LP, SLCO1B3, SLITRK6, SMAD4, SMARCC2, SNAPC4, SOX9, SPACA9, SPINT1, SPTBN1, SRCAP, SRPK1, STAG1, STK11IP, STOX1,
STX4, SUB1, SYN3, TACC2, TBCD, TBX10, TC2N, TCF3, TCTN3, TDRD5, TELO2, TENM4, TET1, TEX2, THAP2, TLN2, TLR5, TM9SF1, TMEM132D, TMEM182, TMTC2, TNFAIP3, TNFRSF10D, TNRC18, TOP3A,
TP53, TRAFD1, TRIM25, TRIM58, TRIO, TRRAP, TSPAN33, UBA6, UBE2J2, UBR4, UBR7, UNC79, USP13, USP53, USP9X, VEGFC, VPS13D, WDR24, WDR4, WDR75, WFS1, WWOX, XDH, XPO1, XRN1,
YJU2, YLPM1, YTHDC2, ZBTB10, ZBTB7A, ZC2HC1C, ZCCHC8, ZDBF2, ZDHHC11, ZDHHC17, ZFAT, ZFHX4, ZFP42, ZIC1, ZNF142, ZNF2, ZNF25, ZNF337, ZNF419, ZNF490, ZNF514, ZNF615, ZNF621, ZNF746, ZNF770,
ZNF777, ZSCAN26, ZYG11B
